# Leukemia_Zangrando09_15genes

Organism: Homo sapiens
Source: GeneSigDB
Tissue: Leukemia
Study organism: Human
Platform: affy_U133Plus2
Source paper: PMID 19549311, SuppTable2-PAM1

Supplementary Table 2. (PAM related probes) Fourteen out of 15 probes extracted by PAM that matched SAM analyses results

Genes (13):
CD72, CSRP2, MEIS1, AK2, SRGAP2C, TMED2, HIPK3, ZEB2, PAX5, TCL1A, EBF1, CDC50A, ESYT2
